# mapk15

Organism: Danio rerio
Source: FishEnrichr library WikiPathways 2018
Set type: genes taking part in a curated pathway

Genes (33):
LOC103909601 hrasa map2k6 fgf10b spry2 raf1b dusp4 fgf10a vegfc her1 raf1a fgf18a fgf18b map2k4a il17rd braf ptpn1 fgf20b jun fgf20a dusp6 usf1l map2k2a dusp2 eif4e1b
etv4 spry4 sos2 hsf1 cebpb tgfb1a mknk2b dusp1
